Set: lipase activity (GO:0016298)
Species: Saccharomyces cerevisiae
Database: YeastEnrichr library GO Molecular Function 2018
Set type: genes annotated to a Gene Ontology molecular function

Genes (24):
ROG1 TIP1 TGL2 DDL1 LPX1 YDR444W YPR147C LIH1 EEB1 YDL057W LDH1 YEH2 SPO1 TGL5 YEH1 TGL4 TGL1 MGL2 YDL109C ATG15 AYR1 YJU3 TGL3 EHT1
